Kinase: NEK9 (NIMA related kinase 9)
Species: Homo sapiens
Database: PTMsigDB
Category: kinase substrate sites from in vitro kinase-to-phosphosite screens

Substrates and sites (125):
- AIP (AHR interacting HSP90 co-chaperone): S53
- ALDOA (aldolase, fructose-bisphosphate A): T119
- ALYREF (Aly/REF export factor): S8
- ARFGAP1 (ARF GTPase activating protein 1): S174
- ARFGAP2 (ARF GTPase activating protein 2): S261
- ARFGAP3 (ARF GTPase activating protein 3): S409; S410; S411
- ATP6V1G1 (ATPase H+ transporting V1 subunit G1): S65
- BCLAF1 (BCL2 associated transcription factor 1): S215
- BTF3 (basic transcription factor 3): S201
- CALU (calumenin): S69
- CAPZB (capping actin protein of muscle Z-line subunit beta): S245
- CAST (calpastatin): S380
- CCT6A (chaperonin containing TCP1 subunit 6A): S455
- CD99 (CD99 molecule (Xg blood group)): S168
- CEP170 (centrosomal protein 170): S552
- CHMP5 (charged multivesicular body protein 5): S86
- CKB (creatine kinase B): S163
- CNOT12 (CCR4-NOT transcription complex subunit 12): S494; S498
- DUT (deoxyuridine triphosphatase): T239
- EEF1D (eukaryotic translation elongation factor 1 delta): S37
- EIF3D (eukaryotic translation initiation factor 3 subunit D): S256
- EIF3G (eukaryotic translation initiation factor 3 subunit G): S189
- EIF5A (eukaryotic translation initiation factor 5A): S15; S23
- EIF5B (eukaryotic translation initiation factor 5B): S66
- ENO1 (enolase 1): T100
- EPRS1 (glutamyl-prolyl-tRNA synthetase 1): T745
- ERO1A (endoplasmic reticulum oxidoreductase 1 alpha): S145
- EZR (ezrin): S413
- FUBP1 (far upstream element binding protein 1): S52
- GAPDH (glyceraldehyde-3-phosphate dehydrogenase): T153
- GIGYF2 (GRB10 interacting GYF protein 2): S189
- GTF2F1 (general transcription factor IIF subunit 1): S436
- H1-10 (H1.10 linker histone): S2
- HDGFL2 (HDGF like 2): S369
- HMGB1 (high mobility group box 1): S35; S42; S15; T22
- HNRNPA2B1 (heterogeneous nuclear ribonucleoprotein A2/B1): S318; S324
- HNRNPM (heterogeneous nuclear ribonucleoprotein M): S594; S598
- HNRNPU (heterogeneous nuclear ribonucleoprotein U): S566; T535; T563; T513
- HNRNPUL1 (heterogeneous nuclear ribonucleoprotein U like 1): S398; T393
- HSP90AB1 (heat shock protein 90 alpha family class B member 1): S532; S535
- HSPA8 (heat shock protein family A (Hsp70) member 8): S85
- HSPA9 (heat shock protein family A (Hsp70) member 9): S200
- HSPB1 (heat shock protein family B (small) member 1): S176; T180
- HSPD1 (heat shock protein family D (Hsp60) member 1): S67; T61
- ILF3 (interleukin enhancer binding factor 3): S190; T188
- INF2 (inverted formin 2): S1194
- JPT1 (Jupiter microtubule associated homolog 1): S33; S34
- KIF5B (kinesin family member 5B): S950
- LDHB (lactate dehydrogenase B): S44
- LMNA (lamin A/C): S295
- LSM14B (LSM family member 14B): S349
- MARK2 (microtubule affinity regulating kinase 2): S445
- MTDH (metadherin): S534
- MYH10 (myosin heavy chain 10): S1371; T1320
- MYH9 (myosin heavy chain 9): S1713; S1304; S1915; S1916; S1892; T1313
- NACA (nascent polypeptide associated complex subunit alpha): S191; S117
- NAP1L1 (nucleosome assembly protein 1 like 1): T64
- NASP (nuclear autoantigenic sperm protein): S598
- NEK9 (NIMA related kinase 9): S29; S855; S868; S869; T333
- NOLC1 (nucleolar and coiled-body phosphoprotein 1): S638; S644
- NUFIP2 (nuclear FMR1 interacting protein 2): S655
- NUP50 (nucleoporin 50): S52
- PAWR (pro-apoptotic WT1 regulator): S259
- PCNA (proliferating cell nuclear antigen): S152
- PDCD4 (programmed cell death 4): S46; S49
- PDCD5 (programmed cell death 5): S42; S51
- PDIA3 (protein disulfide isomerase family A member 3): S474
- PDIA4 (protein disulfide isomerase family A member 4): S468
- PDIA6 (protein disulfide isomerase family A member 6): S227
- PDLIM5 (PDZ and LIM domain 5): T80
- PEBP1 (phosphatidylethanolamine binding protein 1): S54
- PKM (pyruvate kinase M1/2): S77; T454
- PLS3 (plastin 3): S326
- PRDX6 (peroxiredoxin 6): S186
- PRRC2A (proline rich coiled-coil 2A): S146
- PRRC2C (proline rich coiled-coil 2C): S893
- PYM1 (PYM1 exon junction complex associated factor): T121
- RDX (radixin): S533
- RPL11 (ribosomal protein L11): T43; T46
- RPL17 (ribosomal protein L17): S141
- RPL18 (ribosomal protein L18): S130; T122
- RPL19 (ribosomal protein L19): S122
- RPL27 (ribosomal protein L27): S34; S39
- RPL29 (ribosomal protein L29): S142; T151
- RPL3 (ribosomal protein L3): S265
- RPL4 (ribosomal protein L4): S55
- RPL5 (ribosomal protein L5): T177
- RPS18 (ribosomal protein S18): S96
- RPS25 (ribosomal protein S25): S74
- RPS26 (ribosomal protein S26): S54; S57
- RPS28 (ribosomal protein S28): S61; S4; S39; S41; T21; T38
- RPS3 (ribosomal protein S3): S35
- RPS6 (ribosomal protein S6): S148
- RPS7 (ribosomal protein S7): S4
- RPSA (ribosomal protein SA): S75
- RSL24D1 (ribosomal L24 domain containing 1): S68
- S100A6 (S100 calcium binding protein A6): S46; T43
- SART1 (spliceosome associated factor 1, recruiter of U4/U6.U5 tri-snRNP): S437
- SERBP1 (SERPINE1 mRNA binding protein 1): S199; S202
- SLC3A2 (solute carrier family 3 member 2): S296
- SLK (STE20 like kinase): T1202
- SND1 (staphylococcal nuclease and tudor domain containing 1): S126
- SNRPA1 (small nuclear ribonucleoprotein polypeptide A'): S226; S212
- SRP14 (signal recognition particle 14): S84
- SRRM2 (serine/arginine repetitive matrix 2): S2459
- SRSF5 (serine and arginine rich splicing factor 5): S153
- STIP1 (stress induced phosphoprotein 1): S460; S42
- SUB1 (SUB1 regulator of transcription): S104; S111
- SUMO2 (small ubiquitin like modifier 2): S28
- THRAP3 (thyroid hormone receptor associated protein 3): S234
- TIMM8A (translocase of inner mitochondrial membrane 8A): S94
- TKT (transketolase): S190; S439
- TMSB10 (thymosin beta 10): S12
- TPD52L2 (TPD52 like 2): S21
- TPI1 (triosephosphate isomerase 1): S97
- TPM3 (tropomyosin 3): T241
- TRIM28 (tripartite motif containing 28): S501; T498
- TUBB (tubulin beta class I): T285; T290
- UBAP2L (ubiquitin associated protein 2 like): S852; S349; S353
- UBR5 (ubiquitin protein ligase E3 component n-recognin 5): S115
- UPF3B (UPF3B regulator of nonsense mediated mRNA decay): S166
- VCP (valosin containing protein): S3; S7; S13
- YAP1 (Yes1 associated transcriptional regulator): S351
- YBX3 (Y-box binding protein 3): S369; S370; T158
- ZRANB2 (zinc finger RANBP2-type containing 2): S181; S188
